Organism: Homo sapiens
Source: DisGeNET, all sources
Class: Disease or Syndrome

Score 0.3 or more (8):
ACVR2B MMP21 ZIC3 LEFTY2 GDF1 NODAL CRELD1 CRIPTO

Score 0.1 to 0.3 (27):
- CFC1 (cryptic, EGF-CFC family member 1)
- DNAH11 (dynein axonemal heavy chain 11)
- AP1B1 (adaptor related protein complex 1 subunit beta 1)
- DNAH5 (dynein axonemal heavy chain 5)
- MEGF8 (multiple EGF like domains 8)
- PCSK5 (proprotein convertase subtilisin/kexin type 5)
- RFX3 (regulatory factor X3)
- FOXH1 (forkhead box H1)
- SLIT2 (slit guidance ligand 2)
- DNAI1 (dynein axonemal intermediate chain 1)
- ODAD2 (outer dynein arm docking complex subunit 2)
- CC2D2A (coiled-coil and C2 domain containing 2A)
- CPLANE2 (ciliogenesis and planar polarity effector complex subunit 2)
- BICC1 (BicC family RNA binding protein 1)
- IFT74 (intraflagellar transport 74)
- CEP290 (centrosomal protein 290)
- TMEM67 (transmembrane protein 67)
- DRC1 (dynein regulatory complex subunit 1)
- CIROZ (ciliated left-right organizer protein containing ZP-N domains)
- ANKS6 (ankyrin repeat and sterile alpha motif domain containing 6)
- TBC1D32 (TBC1 domain family member 32)
- WDR62 (WD repeat domain 62)
- DEMA1 (DPM1 ER membrane anchor 1)
- CCDC39 (coiled-coil domain 39 molecular ruler complex subunit)
- DNAAF3 (dynein axonemal assembly factor 3)
- CFC1B (cryptic, EGF-CFC family member 1B)
- CERS1 (ceramide synthase 1)

Score below 0.1, mostly text-mined (4):
KCNE1, SHROOM3, EVC2, CFAP53

Disease: Heterotaxy Syndrome
UMLS: C3178805
